nucleus of lateral olfactory tract
Mus musculus, Alliance of Genome Resources curated wild-type expression

Identifier: EMAPA:35599
Parent terms: part of main olfactory bulb
Aspect: anatomical structure

Genes expressed here (15):
- Adam11 (a disintegrin and metallopeptidase domain 11): (TS28, RNA in situ) PMID:12088751
- Bsg (basigin): (TS28, RNA in situ) PMID:9572580
- Eomes (eomesodermin): (TS28, knock-in reporter) PMID:19830823
- Epha5 (Eph receptor A5): (TS28, knock-in reporter) PMID:19326470
- Fras1 (Fraser extracellular matrix complex subunit 1): (TS28, RNA in situ) PMID:32333816
- Htr1b (5-hydroxytryptamine (serotonin) receptor 1B): (TS27, RNA in situ) PMID:16824687
- Htr1d (5-hydroxytryptamine (serotonin) receptor 1D): (TS27, RNA in situ) PMID:16824687
- Lsamp (limbic system-associated membrane protein): (TS28, RNA in situ) PMID:24633737
- Npy (neuropeptide Y): (TS28, immunohistochemistry) PMID:19177517
- Prdm8 (PR domain containing 8): (TS28, RNA in situ) PMID:19050759
- Slc30a3 (solute carrier family 30 (zinc transporter), member 3): (TS28, RNA in situ) PMID:12401442
- Sst (somatostatin): (TS27, immunohistochemistry) PMID:19177517; (TS28, immunohistochemistry) PMID:19177517
- Tbr1 (T-box brain transcription factor 1): (TS28, RNA in situ) PMID:7619531; (TS28, RNA in situ) PMID:19050759
- Tspan5 (tetraspanin 5): (TS28, RNA in situ) PMID:11472858; (TS27, RNA in situ) PMID:11472858
- Usp8 (ubiquitin specific peptidase 8): (TS28, immunohistochemistry) PMID:20633544
